Organism: Homo sapiens
Source: ChEA3 tissue library, ovary
Content: genes co-expressed with the factor in samples of this tissue

Co-expressed genes (300):
BCORP1, KRT18P60, AC005033.6, KCTD16, GSTM3P2, OR2L1P, ZNF732, RP11-249L12.1, VDAC1P1, GPR149, AK2P2, CISH, KRTAP21-4P, CCDC42, MESTP3, AC006195.2, VPS26BP1, RP11-986E7.2, LRRC34P1, RP1-224A6.8, CEACAMP6, RP11-671E7.1, SYNDIG1L, MTCO3P31, ALDH7A1P1,
ATP6AP1L, HTATSF1P1, ELL2P1, RP11-409K15.1, STARP1, PRSS41, RP11-184I16.3, RPL7P52, HNRNPCP1, RP11-106E7.1, IMMTP1, HSP90AA4P, IKZF3, ACKR2, DBF4P1, RPL23AP74, IMP3P2, RPL31P60, LIPT1P1, WHAMMP2, OR5P3, RPS27P25, RP11-420K14.6, GAPDHP15, RP11-622C24.1,
TXLNB, LRRC37A6P, PTP4A2, UPF3AP2, HLA-J, LIPE, C3orf85, RP11-556O9.4, BRI3BPP1, RP11-62C3.8, RP1-168P16.3, RPEP3, MTCO1P28, PTTG3P, CCDC28A, MPRIPP1, H3C9P, LL0XNC01-221F2.2, ZC3H10, RP11-311D14.1, EIF4BP3, SREK1, RPL4P6, RP11-62E14.2, RP11-524L6.2,
CTA-963H5.5, RP11-578F21.4, MTND1P10, RS1, GRK7, ENTR1P2, BNIP3P39, RPL7P49, RPRD2, RP11-815J4.6, CRYZP1, EIF4BP6, AC002429.5, AC017081.1, AC017081.3, ZNF286B, RP1-274L7.4, RP11-483E23.2, AKAP3, KIAA1614, RP11-126O22.9, POGZ, RP11-77K12.5, THUMPD1P1, SRP72P2,
RPS3AP46, TRGV2, GLUD1P3, ASB14, RP11-440J4.2, RP13-644M16.1, RP11-8H2.1, ZFP69B, ZNF774, RP11-325P15.2, RP3-468K18.7, AC004158.1, POLI, PDZPH1P, FRG1BP, TRAV13-2, RP11-155G15.3, SPATA32, ZIC3, CTC-432M15.3, CLASP1, NPM1P30, CTD-2033D24.2, USP42, TTC6,
ZNF507, NKAIN3, RRN3P3, CRACD, RP11-142C4.5, FTMT, AC108925.1, LSM14A, CTD-3105H18.14, SLX4IP, LLNLF-187D8.1, ZNF285, CDK3, TMEM14DP, LDHAL6FP, RP11-606M12.1, RP11-640M9.4, RP11-402J7.2, ADAD2, PROB1, RP11-526A4.1, MTRF1LP2, RP11-454P7.3, ZNF521, YBX1P2,
AC018638.1, SESN1, XKRX, RP11-47I22.4, ZNF609, PPP4R1L, ARID4A, TBL1Y, PCDHB7, CD226, PLAA, ARL15, TDRD6, PBX1, BAZ2B, SHROOM3, AL590235.1, GZF1, RP11-1415C14.4, DMC1, PRDM2, RPS20P4, FBXL13, ANKRD26P1, PPIG,
CD101, PLPP4, AC007256.5, EEF1A1P25, ZNF442, ZNF782, BDP1P, B3GAT2, PURA, POLR3C, RP1-190J20.2, NUP214, RP11-467H10.1, TRPM8, PRDX2P3, NOTCH2NLA, ZNF875, PPFIA4, ZNF610, CCDC30, RP11-436M15.1, AC243945.1, DCAF13P3, RP11-365D23.4, RPS11P6,
RUSC1, FSD1L, RP13-104F24.1, MOB3B, HAUS6P3, RP11-749H20.3, DPRX, SLC22A25, BCL9, AC091493.1, FSD2, ZNF75D, GPR171, AC109829.2, SCAPER, HNRNPA1P72, SPEN, KDM3A, NR2E3, KCNC4, TET2, AC002069.5, GUCA1A, RBBP4P2, NEXN,
TIMM23B, IFT70A, RAB39A, MTA3, RP11-101E3.5, AL136097.1, USP36, CDCA3, NDST4, ZRANB3, TPH1, RPS10P14, RP11-628J14.1, RP11-744D14.1, ZC3H13, RP11-697N18.3, SEZ6L, RPL23AP7, LHFPL4, NDUFAF7, RP11-1319K7.1, RP11-195E2.2, TRARG1, YLPM1, PLPPR4,
HORMAD1, SHISA9, AP002962.1, POU2F1, FAM227A, CCP110, AC026348.1, RP11-6L6.2, CELF4, IKZF2, GRAMD4P3, FKRP, ZHX2, BLACE, DNAI1, RP3-423B22.5, CTAGE11P, PTGES3L, PTPN22, PFN1P2, CXCL12, TPTEP1, MARF1, RP11-753G20.2, RP11-58A17.2,
MDM4, TYW3, ASH1L, TLK1P1, TMC2, ERMN, CPLANE1, TBR1, KIF5B, REV3L, AC006946.12, RP11-257I8.1, PRRC2C, INTS3, RNF144A, TMOD4, CLCA4, AC138517.6, PCDHGA12, CTAGE16P, GNAQP1, YPEL4, SEL1L2, DEPP1, RP11-478B9.3

Transcription factor: GATAD2B (GATA zinc finger domain containing 2B)
